# Abnormal Pelvic Girdle Bone Morphology (MP:0004509)

Organism: Mus musculus
Source: Enrichr library KOMP2 Mouse Phenotypes 2022
Set type: genes associated with a phenotype
Resource: https://www.mousephenotype.org/

Genes (27):
Arl8b C1rl Calcoco2 Cd300lg Col9a2 Cyp27b1 Dgcr2 Dnajc15 Fbn2 Hcar1 Ift80 Lrrk1 Mysm1 Nek1 Orc3 Rnaseh2c Runx2 Scnn1b Sik3 Sirt1 Smoc1 Tent5a Tnik Trim17 Ttc28
Twist1 Ube2g1
